positive regulation of cyclin-dependent protein serine/threonine kinase activity
Candida dubliniensis CD36, Gene Ontology annotations

Any process that activates or increases the frequency, rate or extent of CDK activity.

Identifier: GO:0045737
Parent terms: is a regulation of cyclin-dependent protein serine/threonine kinase activity; is a positive regulation of cell cycle; is a positive regulation of protein serine/threonine kinase activity; is a positive regulation of cyclin-dependent protein kinase activity
Aspect: biological process
Evidence codes: IEA electronic annotation

Genes annotated directly (1):
- TFB3 (TFIIH/NER complex subunit): acts upstream of or within, IEA
